Set: Cell Junction Organization R-HSA-446728
Species: Homo sapiens
Database: Enrichr library Reactome 2022
Set type: genes taking part in a curated pathway
Resource: https://reactome.org/download-data

Genes (86):
ACTN1, AFDN, ANG, ARHGEF6, CADM1, CADM2, CADM3, CD151, CDH10, CDH11, CDH12, CDH13, CDH15, CDH17, CDH18, CDH19, CDH2, CDH24, CDH4, CDH5, CDH6, CDH8, CDH9, CLDN1, CLDN10,
CLDN11, CLDN12, CLDN14, CLDN15, CLDN16, CLDN17, CLDN18, CLDN19, CLDN2, CLDN20, CLDN22, CLDN23, CLDN3, CLDN4, CLDN5, CLDN6, CLDN7, CLDN8, CLDN9, COL17A1, CRB3, CTNNA1, CTNNB1, DST, F11R,
FBLIM1, FERMT2, FLNA, FLNC, FZR1, ILK, ITGA6, ITGB1, ITGB4, JUP, LAMA4, LAMB3, LAMC2, LIMS1, LIMS2, NECTIN1, NECTIN2, NECTIN3, NECTIN4, PALS1, PARD3, PARD6A, PARD6B, PARD6G, PARVA,
PARVB, PATJ, PLEC, PRKCI, PVR, PXDN, RSU1, SDK1, SDK2, TESK1, VASP
